Pathway: mRNA Editing: C to U Conversion
Species: Rattus norvegicus
Database: Reactome, Enrichment Map gene sets
Identifier: 10184143
Note: members projected from human orthologs

Genes (5):
- Apobec1 (apolipoprotein B mRNA editing enzyme catalytic subunit 1)
- A1cf (APOBEC1 complementation factor)
- Apobec2 (apolipoprotein B mRNA editing enzyme catalytic subunit 2)
- Apobec3 (apolipoprotein B mRNA editing enzyme catalytic subunit 3)
- Apobec4 (apolipoprotein B mRNA editing enzyme catalytic polypeptide like 4)
